GO term: N-acetylglucosamine metabolic process
Species: Candida tropicalis MYA-3404
Database: Gene Ontology annotations
Description: The chemical reactions and pathways involving N-acetylglucosamine. The D isomer is a common structural unit of glycoproteins in plants, bacteria and animals; it is often the terminal sugar of an oligosaccharide group of a glycoprotein.
Identifier: GO:0006044
Synonyms: N-acetylglucosamine metabolism
Parent terms: is a amino sugar metabolic process
Child terms with annotated genes: N-acetylglucosamine catabolic process (3)
Aspect: biological process
Evidence codes: IEA electronic annotation

Genes annotated directly (3):
- GIG1 (Gig1p): acts upstream of or within, IEA
- NAG1 (Nag1p): acts upstream of or within, IEA
- DAC1 (Dac1p): acts upstream of or within, IEA

Further genes annotated to more specific terms (1):
- HXK1 (hexokinase 1)
